fatty acid beta-oxidation
Canis lupus familiaris, Gene Ontology annotations

A fatty acid oxidation process that results in the complete oxidation of a long-chain fatty acid. Fatty acid beta-oxidation begins with the addition of coenzyme A to a fatty acid, and occurs by successive cycles of reactions during each of which the fatty acid is shortened by a two-carbon fragment removed as acetyl coenzyme A; the cycle continues until only two or three carbons remain (as acetyl-CoA or propionyl-CoA respectively).

Identifier: GO:0006635
Parent terms: is a fatty acid catabolic process; is a fatty acid oxidation
Child terms with annotated genes: fatty acid beta-oxidation using acyl-CoA dehydrogenase (8); fatty acid beta-oxidation using acyl-CoA oxidase (5)
Aspect: biological process
Evidence codes: IBA biological aspect of ancestor; IEA electronic annotation

Genes annotated directly (2):
- ECI2 (enoyl-CoA delta isomerase 2): involved in, IBA
- HADHA (hydroxyacyl-CoA dehydrogenase trifunctional multienzyme complex subunit alpha): involved in, IEA; IBA

Genes annotated directly: involved in, IBA; IEA (16):
A0A8I3NXQ5, ABCD1, ABCD2, ABCD3, ABCD4, ACAA1, ACAA2, AUH, DECR1, ECHDC2, ECHS1, ECI1, HSD17B4, LOC119869278, LOC481043, PEX2

Genes annotated directly: involved in, IEA (20):
ACADM ACADVL ACAT1 ACOX1 ACOX2 ACOX3 ACOXL BDH2 CPT1A CPT1B CPT1C CPT2 CROT ECHDC1 EHHADH HADH HADHB HSD17B10 MTLN SLC25A17

Further genes annotated to more specific terms (7):
- ACADL (acyl-CoA dehydrogenase long chain)
- ETFDH (electron transfer flavoprotein dehydrogenase)
- ETFB (electron transfer flavoprotein subunit beta)
- GCDH (glutaryl-CoA dehydrogenase)
- ACAD11 (acyl-CoA dehydrogenase family member 11)
- ETFA (electron transfer flavoprotein subunit alpha)
- ACADS (acyl-CoA dehydrogenase short chain)
